microRNA set: ventricular cardiac muscle cell development
Species: Homo sapiens
Database: miEAA, miRPathDB GO Biological process mature

microRNAs (4):
- hsa-miR-205-5p
- hsa-miR-4747-3p
- hsa-miR-181a-5p
- hsa-miR-663a
